# Digital pitting scar

Organism: Homo sapiens
Source: Human Phenotype Ontology gene annotations

Pinhole-sized concave depressions with hyperkeratosis in the skin of a finger or toe.

Genes with this phenotype in their diseases (4):
- KRT5 (keratin 5): Dowling-Degos disease (ORPHA:79145, occasional)
- POFUT1 (protein O-fucosyltransferase 1): Dowling-Degos disease (ORPHA:79145, occasional)
- POGLUT1 (protein O-glucosyltransferase 1): Dowling-Degos disease (ORPHA:79145, occasional)
- PSENEN (presenilin enhancer, gamma-secretase subunit): Dowling-Degos disease (ORPHA:79145, occasional)

Identifier: HP:0031293
Parent terms: is a Skin pit
